chondroblastoma
Homo sapiens, Harmonizome dataset DISEASES Text-mining Gene-Disease Association Evidence Scores

A usually benign tumor composed of cells which arise from chondroblasts or their precursors and which tend to differentiate into cartilage cells. It occurs primarily in the epiphyses of adolescents. It is relatively rare and represents less than 2% of all primary bone tumors. The peak incidence is in the second decade of life; it is about twice as common in males as in females. (From Dorland, 27th ed; Holland et al., Cancer Medicine, 3d ed, p1846). A benign, lytic neoplasm usually arising from the cartilage in epiphysis and metaphysis of bone. It is a well circumscribed tumor characterized by the presence of chondroblasts, osteoclast-like giant cells, myxoid stroma formation, calcification, and mitotic activity. In aggressive cases, there is rearrangement of the 8q21 chromosome band. The tumor occurs most frequently in children and young adults. (Experimental Factor Ontology, EFO_0000331)

Set type: disease
Association: gene-disease associations from automated text-mining of biomedical literature
Measurement: association by text-mining

Genes (58):
- ZNF133 (zinc finger protein 133)
- SOX9 (SRY-box transcription factor 9)
- TUBA1C (tubulin alpha 1c)
- USP6 (ubiquitin specific peptidase 6)
- CALD1 (caldesmon 1)
- TUBB2A (tubulin beta 2A class IIa)
- LYZ (lysozyme)
- TUBB (tubulin beta class I)
- ATP5F1B (ATP synthase F1 subunit beta)
- SP7 (Sp7 transcription factor)
- ADCY1 (adenylate cyclase 1)
- IHH (Indian hedgehog signaling molecule)
- SRD5A1 (steroid 5 alpha-reductase 1)
- CA10 (carbonic anhydrase 10 (inactive))
- ACAN (aggrecan)
- RUNX2 (RUNX family transcription factor 2)
- COL4A2 (collagen type IV alpha 2 chain)
- YWHAZ (tyrosine 3-monooxygenase/tryptophan 5-monooxygenase activation protein zeta)
- S100A2 (S100 calcium binding protein A2)
- CDH11 (cadherin 11)
- VIM (vimentin)
- CD163 (CD163 molecule)
- CD68 (CD68 molecule)
- S100A9 (S100 calcium binding protein A9)
- DPYSL5 (dihydropyrimidinase like 5)
- ANO1 (anoctamin 1)
- SRY (sex determining region Y)
- FRZB (frizzled related protein)
- CBS (cystathionine beta-synthase)
- PGM1 (phosphoglucomutase 1)
- H3-3A (H3.3 histone A)
- H3-3B (H3.3 histone B)
- HK2 (hexokinase 2)
- BGLAP (bone gamma-carboxyglutamate protein)
- PHF1 (PHD finger protein 1)
- TWIST1 (twist family bHLH transcription factor 1)
- VCAN (versican)
- PCNA (proliferating cell nuclear antigen)
- SFRP1 (secreted frizzled related protein 1)
- TNFRSF11B (TNF receptor superfamily member 11b)
- CD34 (CD34 molecule)
- AGO2 (argonaute RISC catalytic component 2)
- COL2A1 (collagen type II alpha 1 chain)
- CSF1R (colony stimulating factor 1 receptor)
- SPARC (secreted protein acidic and cysteine rich)
- KITLG (KIT ligand)
- EZR (ezrin)
- TP53 (tumor protein p53)
- BSG (basigin (Ok blood group))
- PIDD1 (p53-induced death domain protein 1)
- S100B (S100 calcium binding protein B)
- MIB1 (MIB E3 ubiquitin protein ligase 1)
- KRT8 (keratin 8)
- TAP1 (transporter 1, ATP binding cassette subfamily B member)
- BMP2 (bone morphogenetic protein 2)
- SEBOX (SEBOX homeobox)
- EWSR1 (EWS RNA binding protein 1)
- IDH1 (isocitrate dehydrogenase (NADP(+)) 1)
